Organism: Mus musculus
Source: miEAA, miRBase Seed family mature

microRNAs (1):
- mmu-miR-1b-3p

microRNA set: GGGUACA
